microRNA set: CXorf38
Species: Homo sapiens
Database: miEAA, miRTarBase mature

microRNAs (62):
hsa-miR-1827 hsa-miR-3130-3p hsa-miR-20a-5p hsa-miR-93-5p hsa-miR-302b-3p hsa-miR-125a-3p hsa-miR-510-5p hsa-miR-512-5p hsa-miR-221-3p hsa-miR-619-5p hsa-miR-520d-3p hsa-miR-302c-3p hsa-miR-6878-3p hsa-miR-1306-5p hsa-miR-4731-5p hsa-miR-2682-5p hsa-miR-512-3p hsa-miR-6890-3p hsa-miR-6506-5p hsa-miR-500b-3p hsa-miR-7151-3p hsa-miR-150-5p hsa-miR-520c-3p hsa-miR-764 hsa-miR-449c-5p
hsa-miR-4438 hsa-miR-302a-3p hsa-miR-106b-5p hsa-miR-17-5p hsa-miR-106a-5p hsa-miR-302d-3p hsa-miR-520e-3p hsa-miR-26b-5p hsa-miR-5589-5p hsa-miR-34b-5p hsa-miR-526b-3p hsa-miR-520a-3p hsa-miR-520b-3p hsa-miR-4454 hsa-miR-5089-5p hsa-miR-4707-3p hsa-miR-6744-3p hsa-miR-16-5p hsa-miR-520g-3p hsa-miR-1912-3p hsa-miR-212-5p hsa-miR-3934-5p hsa-miR-186-3p hsa-miR-4634 hsa-miR-519d-3p
hsa-miR-302e hsa-miR-373-3p hsa-miR-498-5p hsa-miR-2355-5p hsa-miR-1295b-5p hsa-miR-520h hsa-miR-20b-5p hsa-miR-6504-3p hsa-miR-6778-3p hsa-miR-4772-3p hsa-miR-4757-5p hsa-miR-372-3p
